Organism: Homo sapiens
Source: Harmonizome dataset DisGeNET Gene-Disease Associations
Set type: disease
Association: gene-disease associations curated from genetic association studies
Measurement: genetic association by data aggregation from genome-wide association and other genetic association studies

Genes (41):
- ADAMTS7 (ADAM metallopeptidase with thrombospondin type 1 motif 7)
- ADGRV1 (adhesion G protein-coupled receptor V1)
- ADIPOQ (adiponectin, C1Q and collagen domain containing)
- APOE (apolipoprotein E)
- APP (amyloid beta precursor protein)
- BGLAP (bone gamma-carboxyglutamate protein)
- CCL2 (C-C motif chemokine ligand 2)
- CCR2 (C-C motif chemokine receptor 2)
- CDAN1 (codanin 1)
- CLEC11A (C-type lectin domain containing 11A)
- CRP (C-reactive protein)
- CX3CL1 (C-X3-C motif chemokine ligand 1)
- CX3CR1 (C-X3-C motif chemokine receptor 1)
- CXCL9 (C-X-C motif chemokine ligand 9)
- CXCR4 (C-X-C motif chemokine receptor 4)
- F3 (coagulation factor III, tissue factor)
- FBN2 (fibrillin 2)
- FCGR2A (Fc gamma receptor IIa)
- FGF23 (fibroblast growth factor 23)
- FOXP2 (forkhead box P2)
- FOXP3 (forkhead box P3)
- IFNG (interferon gamma)
- IL2RA (interleukin 2 receptor subunit alpha)
- ISG20 (interferon stimulated exonuclease gene 20)
- ITGA5 (integrin subunit alpha 5)
- ITGAV (integrin subunit alpha V)
- ITGB3 (integrin subunit beta 3)
- LPA (lipoprotein(a))
- LPL (lipoprotein lipase)
- LUM (lumican)
- NOS2 (nitric oxide synthase 2)
- P2RY12 (purinergic receptor P2Y12)
- PLA2G7 (phospholipase A2 group VII)
- PROCR (protein C receptor)
- PTGS2 (prostaglandin-endoperoxide synthase 2)
- SMUG1 (single-strand-selective monofunctional uracil-DNA glycosylase 1)
- SPP1 (secreted phosphoprotein 1)
- STAT1 (signal transducer and activator of transcription 1)
- TAC1 (tachykinin precursor 1)
- TLR4 (toll like receptor 4)
- TNFRSF11B (TNF receptor superfamily member 11b)

Gene list: Carotid Artery Plaque
Link: https://www.disgenet.org/browser/0/1/0/C0751633
